Organism: Mus musculus
Source: RegNetwork

Targets (1350):
0610030E20Rik, 1700003G18Rik, 1700012D01Rik, 1700025G04Rik, 1700034P13Rik, 1700049E15Rik, 1700097N02Rik, 1700111N16Rik, 1700125G02Rik, 1810019D21Rik, 1810064F22Rik, 2210416O15Rik, 2410006H16Rik, 2610027K06Rik, 2810032G03Rik, 3110039M20Rik, 3300005D01Rik, 4833418N02Rik, 4930413G21Rik, 4930509E16Rik, 4930525D18Rik, 4930579G24Rik, 4930583K01Rik, 4931440J10Rik, 4933430I17Rik,
5730408K05Rik, 5730455P16Rik, 5730460C07Rik, 6030443J06Rik, 6330418K02Rik, 9230116N13Rik, A330009N23Rik, A330032B11Rik, A630001G21Rik, A830052D11Rik, Abcd1, Abhd1, Abhd15, Ace, Acin1, Acot7, Acsl3, Acsl6, Acta2, Actl7b, Acyp1, Adamts9, Adcy7, Adgre1, Adk,
Adra1d, Agap2, Agfg2, Aggf1, Ago1, Agps, AI314831, AI854517, Akirin1, Akirin2, Alad, Aldh6a1, Aldoa, Alkbh4, Alkbh8, Amigo3, Amn1, Ankrd13d, Ankrd17, Anln, Anpep, Anxa6, Ap1g2, Ap4m1, Ap5b1,
Aplp2, Arhgap25, Arhgap26, Arhgap4, Arl6ip1, Asf1b, Ash2l, Asns, Aspdh, Asphd2, Asrgl1, Asxl2, Atad1, Atf5, Atosb, Atp1b2, Atp2b3, Atp5mg, Atp5mj, Atp6v0e, Atp8b5, Aup1, Aurka, AW554918, B230217O12Rik,
B3galt2, B4galnt1, Bak1, BC004004, BC031781, BC032203, Bcap31, Bcas3os2, Bcl11a, Bcl2, Bcl2l12, Bcor, Bex6, Bmp1, Bmp3, Bpnt2, Brd10, Brd8, Brf1, Bricd5, Bscl2, Btbd3, Btbd9, C030006K11Rik, C130026L21Rik,
C330018D20Rik, C6, C87436, Cacna1g, Cacng2, Calhm6, Calm3, Camk2a, Cand1, Caprin1, Capza1, Carmn, Caskin2, Casp9, Catsperg1, Cbfa2t3, Cbl, Cbll1, Cbx4, Ccar1, Ccar2, Ccdc61, Ccdc87, Ccdc92b, Ccnd2,
Ccne1, Ccp110, Cct3, Cd4, Cd5, Cdc20, Cdc37l1, Cdc42bpa, Cdc42bpb, Cdc42ep4, Cdc50b, Cdca2, Cdca8, Cdh11, Cdk1, Cdkn1b, Cdkn2aip, Cdkn2b, Cdkn2c, Cdkn3, Cela2a, Celf2, Celf4, Cenpp, Cep20,
Cep295, Cep43, Cep70, Cep83, Cep83os, Cep85, Cep95, Cep97, Cers2, Cfap58, Cggbp1, Chmp2a, Chtop, Cit, Cited4, Ckap2l, Cldn8, Clic3, Clint1, Clk1, Cltc, Cnot6l, Cnot7, Cnot9, Coa3,
Col1a1, Cox20, Cox4i1, Cpeb2, Cpsf3, Crat, Creb1, Crebbp, Crlf1, Crtc2, Cryzl1, Csnk1d, Cstf1, Ctdnep1, Ctrl, Cuedc1, Cyp46a1, Cysrt1, Cyth2, D930015M05Rik, D930028M14Rik, Dalrd3, Dazap1, Dcaf15, Dcaf6,
Dclk2, Dcph1, Ddit3, Ddx39a, Ddx5, Ddx6, Dennd6a, Dffb, Dgat1, Dgcr2, Dgkz, Dhh, Dhx30, Dhx58, Dhx8, Diablo, Dio3, Dipk2a, Dlc1, Dlx3, Dmtf1, Dmtn, Dmwd, Dnaaf10, Dnajb1,
Dnajb14, Dnajb5, Dnajc1, Dnajc10, Dnd1, Dner, Dock3, Dpy19l4, Dscam, Dus2, Dus3l, Dvl2, Dync1li2, Dynlt2a2, Dynlt2a3, E130317F20Rik, E230016K23Rik, E2f7, Ear1, Ear12, Ear2, Ear3, Edc4, Eed, Eef2,
Eef2k, Eeig2, Egln1, Ehbp1l1, Eid2b, Eif2ak2, Eif5a, Elane, Emc8, Eml3, Enkd1, Eno3, Enox2, Ep300, Ep400, Epo, Epx, Erbb3, Ercc6l, Erf, Ergic2, Erh, Eri3, Erlec1, Erlin1,
Ermap, Ermp1, Etf1, Ethe1, Ewsr1, Ezh2, Faf2, Fam117a, Fam13b, Fam20b, Fam216a, Fam227b, Fam53b, Fam89b, Fancd2os, Fance, Fastkd5, Fbxl19, Fbxo11, Fbxo24, Fbxo34, Fbxo43, Fem1c, Fgf12, Fgf4,
Fgfbp3, Fhip1b, Fip1l1, Fkbp15, Flot2, Fmc1, Fndc10, Frat2, Frmpd1, Fyttd1, Fzd5, Gabarap, Gabrb3, Gad1, Gal3st2b, Galnt4, Ganab, Gap43, Gata1, Gemin6, Ggt6, Git1, Gk2, Glcci1, Gm10432,
Gm10549, Gm13363, Gm14023, Gm14169, Gm15471, Gm16793, Gm19557, Gm3219, Gm3230, Gm3279, Gm5420, Gm614, Gmfg, Gml, Gml2, Gmpr2, Gna12, Golga2, Golm2, Gpbp1l1, Gpc4, Gpx1, Grip2, Grk4, Grk5,
Gse1, Gsg1l, Gsk3b, Gstm1, Gstm2, Gstt2, Gtf2h5, Gtf3c6, Gtsf1, Gys1, H1f1, H1f10, H2ax, H2az1, H2az2, H2bc4, H2bc9, H4c16, Hapln1, Hdc, Hdlbp, Hectd3, Henmt1, Hes1, Hes5,
Hexim1, Hgh1, Hhex, Hipk2, Hmga1, Hmga1b, Hmx2, Hnf1a, Hnrnpf, Hnrnpu, Hoatz, Hoxb3, Hoxb6, Hoxc5, Hoxc6, Hpcal1, Hr, Hs3st4, Hsp90aa1, Hycc1, Hyls1, Idh3a, Idh3g, Ifngr2, Ift140,
Ift70a1, Ift74, Igbp1, Igfbp5, Igfbpl1, Il3ra, Il4i1b, Ilf2, Ilrun, Inafm1, Ino80, Insig1, Ints7, Ip6k1, Ipo4, Irgm1, Itch, Itga10, Itpka, Jarid2, Jmjd1c, Josd1, Kat7, Katnbl1, Kazald1,
Kbtbd3, Kbtbd8, Kcnab3, Kcnd3, Kcne3, Kcnj2, Kcnj3, Kcnma1, Kcns3, Kctd15, Kctd7, Kctd9, Kdm3b, Kdm4d, Kdm6b, Kdm8, Kif1c, Kif3b, Kifc2, Kis2, Kit, Klb, Klhdc3, Klhl21, Kri1,
Krt25, Krtcap2, L3mbtl2, Larp1, Lcat, Ldhd, Lef1, Lemd1, Lhb, Lhx1os, Lhx9, Lin52, Lin54, Lmnb1, Lmo2, Lmo4, Lnpep, LOC434825, LOC666331, Loxl3, Lratd1, Lrfn4, Lrrc10, Lrrc10b, Lrrc24,
Lrrc4, Lrrc56, Ltbp4, Luc7l3, Lyar, Mab21l1, Macf1, Maco1, Macroh2a3, Maged1, Map3k6, Map4k1, Mapk3, Mapk8, Mapk8ip1, Mark2, Mbd3, Mbd6, Mcm7, Mdc1, Med12, Med26, Med7, Med8, Mef2d,
Meg3, Meox2, Mepce, Mettl6, Mfap1a, Mfn1, Mgme1, Mindy1, Mir100hg, Mir101b, Mir105, Mir106a, Mir1187, Mir125b-1, Mir130a, Mir142, Mir17, Mir17hg, Mir18, Mir181c, Mir181d, Mir1892, Mir1895, Mir1898, Mir18b,
Mir1900, Mir1906-1, Mir1906-2, Mir191, Mir1931, Mir1946b, Mir1954, Mir1956, Mir195a, Mir195b, Mir1960, Mir1967, Mir196b, Mir19a, Mir19b-1, Mir19b-2, Mir20a, Mir20b, Mir2136, Mir2861, Mir297c, Mir3071, Mir34b, Mir34c, Mir363,
Mir3960, Mir3967, Mir421, Mir425, Mir467g, Mir467h, Mir491, Mir496b, Mir497, Mir5046, Mir5098, Mir5104, Mir5121, Mir5136, Mir615, Mir6236, Mir6342, Mir6350, Mir6352, Mir6359, Mir6365, Mir6367, Mir6371, Mir6374, Mir6376,
Mir6380, Mir6415, Mir671, Mir681, Mir690, Mir694, Mir695, Mir697, Mir709, Mir713, Mir767, Mir9-2, Mir9-3, Mir92-1, Mir92-2, Mirt1, Mll2, Mllt10, Mmachc, Mmp23, mmu-let-7b-3p, mmu-let-7b-5p, mmu-let-7c-2-3p, mmu-let-7c-5p, mmu-miR-101b-3p,
mmu-miR-101b-5p, mmu-miR-103-2-5p, mmu-miR-103-3p, mmu-miR-106a-3p, mmu-miR-106a-5p, mmu-miR-10b-3p, mmu-miR-10b-5p, mmu-miR-1196-3p, mmu-miR-1196-5p, mmu-miR-1247-3p, mmu-miR-1247-5p, mmu-miR-125b-1-3p, mmu-miR-125b-5p, mmu-miR-128-1-5p, mmu-miR-128-3p, mmu-miR-1298-3p, mmu-miR-1298-5p, mmu-miR-130a-3p, mmu-miR-130a-5p, mmu-miR-135b-3p, mmu-miR-135b-5p, mmu-miR-142-3p, mmu-miR-142-5p, mmu-miR-148a-3p, mmu-miR-148a-5p,
mmu-miR-17-3p, mmu-miR-17-5p, mmu-miR-181c-3p, mmu-miR-181c-5p, mmu-miR-181d-3p, mmu-miR-181d-5p, mmu-miR-182-3p, mmu-miR-182-5p, mmu-miR-183-3p, mmu-miR-183-5p, mmu-miR-1843b-3p, mmu-miR-1843b-5p, mmu-miR-18a-3p, mmu-miR-18a-5p, mmu-miR-18b-3p, mmu-miR-18b-5p, mmu-miR-191-3p, mmu-miR-191-5p, mmu-miR-1957b, mmu-miR-195a-3p, mmu-miR-195a-5p, mmu-miR-196b-3p, mmu-miR-196b-5p, mmu-miR-1982-5p, mmu-miR-1982.1-3p,
mmu-miR-1982.2-3p, mmu-miR-199b-3p, mmu-miR-199b-5p, mmu-miR-19a-3p, mmu-miR-19a-5p, mmu-miR-19b-1-5p, mmu-miR-19b-2-5p, mmu-miR-19b-3p, mmu-miR-208a-3p, mmu-miR-208a-5p, mmu-miR-20a-3p, mmu-miR-20a-5p, mmu-miR-20b-3p, mmu-miR-20b-5p, mmu-miR-216b-3p, mmu-miR-216b-5p, mmu-miR-23a-3p, mmu-miR-23a-5p, mmu-miR-24-2-5p, mmu-miR-24-3p, mmu-miR-27a-3p, mmu-miR-27a-5p, mmu-miR-299b-3p, mmu-miR-299b-5p, mmu-miR-301a-3p,
mmu-miR-301a-5p, mmu-miR-302a-3p, mmu-miR-302a-5p, mmu-miR-302b-3p, mmu-miR-302b-5p, mmu-miR-302c-3p, mmu-miR-302c-5p, mmu-miR-302d-3p, mmu-miR-302d-5p, mmu-miR-3065-3p, mmu-miR-3065-5p, mmu-miR-3071-3p, mmu-miR-3071-5p, mmu-miR-3074-2-3p, mmu-miR-3074-5p, mmu-miR-3075-3p, mmu-miR-3075-5p, mmu-miR-3076-3p, mmu-miR-3076-5p, mmu-miR-3077-3p, mmu-miR-3077-5p, mmu-miR-3079-3p, mmu-miR-3079-5p, mmu-miR-3084-3p, mmu-miR-3084-5p,
mmu-miR-3110-3p, mmu-miR-3110-5p, mmu-miR-3113-3p, mmu-miR-3113-5p, mmu-miR-338-3p, mmu-miR-338-5p, mmu-miR-340-3p, mmu-miR-340-5p, mmu-miR-344e-3p, mmu-miR-344e-5p, mmu-miR-34b-3p, mmu-miR-34b-5p, mmu-miR-34c-3p, mmu-miR-34c-5p, mmu-miR-363-3p, mmu-miR-363-5p, mmu-miR-367-3p, mmu-miR-367-5p, mmu-miR-375-3p, mmu-miR-375-5p, mmu-miR-382-3p, mmu-miR-382-5p, mmu-miR-383-3p, mmu-miR-383-5p, mmu-miR-425-3p,
mmu-miR-425-5p, mmu-miR-452-3p, mmu-miR-452-5p, mmu-miR-468-3p, mmu-miR-468-5p, mmu-miR-489-3p, mmu-miR-489-5p, mmu-miR-491-3p, mmu-miR-491-5p, mmu-miR-497-3p, mmu-miR-497-5p, mmu-miR-5105, mmu-miR-5115, mmu-miR-539-3p, mmu-miR-539-5p, mmu-miR-544-3p, mmu-miR-544-5p, mmu-miR-5620-3p, mmu-miR-5620-5p, mmu-miR-574-3p, mmu-miR-574-5p, mmu-miR-592-3p, mmu-miR-592-5p, mmu-miR-615-3p, mmu-miR-615-5p,
mmu-miR-653-3p, mmu-miR-653-5p, mmu-miR-671-3p, mmu-miR-671-5p, mmu-miR-676-3p, mmu-miR-676-5p, mmu-miR-683, mmu-miR-692, mmu-miR-879-3p, mmu-miR-879-5p, mmu-miR-9-3p, mmu-miR-9-5p, mmu-miR-92a-1-5p, mmu-miR-92a-2-5p, mmu-miR-92a-3p, mmu-miR-96-3p, mmu-miR-96-5p, Morf4l1, Morf4l2, Morn1, Mov10l1, Mplkip, Mpo, Mpzl2, Mrfap1,
Mrpl18, Mrpl22, Mrpl45, Mrpl52, Mrs2, Mtch2, Mtcl1, Mtf2, Mtmr3, Mtrfr, Mybbp1a, Myc, Myl6, Myl6b, Myo9a, Nab2, Nags, Nanos3, Ncdn, Ndufaf3, Neat1, Nebl, Nedd8, Nek2, Neurog3,
Nfe2l1, Nfe2l2, Nfix, Nfxl1, Nicn1, Nip7, Nkx2-2, Nkx2-4, Nkx6-2, Nlk, Nme3, Nme7, Noc4l, Nog, Nol3, Nol4l, Nphs1, Npr2, Nprl2, Nr2c2, Nr2f2, Nr4a3, Nras, Nrxn2, Nsl1,
Nt5c2, Nudt18, Nudt21, Nuf2, Nup153, Nup50, Nup62, Nup98, Oaf, Oaz2, Obsl1, Ocel1, Odf2, Ogfod1, Olig2, Onecut2, Opa3, Or11m3, Or6p1, Orai3, Ost4, Otud1, Otud6b, Otx1, Ovol2,
Pabpc1, Pacsin1, Pacsin2, Pafah1b1, Pagr1a, Pak1, Pantr1, Paqr4, Parp6, Pax1dt, Pax5, Pbsn, Pbx4, Pcdhga12, Pcdhgb8, Pcgf2, Pcm1, Pcnt, Pdcd4, Pde4dip, Pdyn, Pdzd7, Peli1, Penk, Pex12,
Pex13, Pfn2, Pgm5, Pgp, Phc1, Phf23, Phf7, Phrf1, Picalm, Piezo1, Piga, Pigv, Pik3ap1, Pink1, Pip5k1a, Pitpnm2os1, Pitpnm3, Pitx3, Pla2g2a, Pla2g4a, Pla2g5, Plekhf2, Plekhg2, Plekhg3, Plod1,
Plscr2, Plxnb3, Pmel, Pno1, Poc1b, Pogz, Polr1g, Polr1has, Polr2a, Ppan, Ppia, Ppig, Ppip5k1, Ppm1b, Ppm1g, Ppp2r5d, Ppp3ca, Ppp5c, Pprc1, Ppt2, Prdx5, Prkce, Prkcsh, Prkra, Prmt5,
Proca1, Prpf19, Prpf38b, Prr19, Prr7, Prrc2a, Prrt2, Prss34, Prtg, Psmb1, Psmb3, Psmb6, Psme2, Psme3ip1, Psph, Ptbp1, Ptf1a, Ptgir, Ptgs1, Ptgs2, Pth1r, Ptp4a1, Ptpa, Ptpn5, Ptpn7,
Ptprn, Ptprv, Ptrh1, Pum2, Pwwp2b, Rab5b, Rabgap1l, Rac2, Rad54l, Raf1, Rag2, Ramp1, Ranbp2, Rapgef2, Rapsn, Rara, Rarb, Rarg, Rasa3, Rasgrp2, Rassf1, Rb1cc1, Rbbp4, Rbm14, Rbm15,
Rbm38, Rbm4b, Rbmx, Rbpj, Rcan2, Rcl1, Rdh11, Rdx, Retreg2, Rex1bd, Rexo2, Rgs7, Rhbdd2, Rhbdd3, Rhod, Ric8b, Rilpl2, Rimklb, Rin1, Rlf, Rlig1, Rnf220, Rnf38, Rock1, Romo1,
Rpia, Rps8, Rps9, Rsbn1, Rsrp1, Rtkn2, Rtl1, Runx1t1, Runx2, Ruvbl2, Rxrb, S100a1, Sack1g, Sarm1, Sass6, Satb2, Schip1, Scml2, Scn1b, Scoc, Scrib, Scube1, Scx, Sec14l2, Sec22a,
Sec61a2, Selenoo, Selplg, Senp1, Senp7, Sephs2, Septin2, Septin9, Serbp1, Sesn1, Sesn3, Setbp1, Setd2, Sf3a1, Sf3b1, Sfmbt1, Sftpa1, Sftpc, Sgsm2, Sh3bgrl, Shoc2, Six3os1, Six4, Skp2, Slc16a10,
Slc17a4, Slc22a8, Slc25a28, Slc26a1, Slc30a3, Slc35a2, Slc35f1, Slc35g1, Slc39a9, Slc40a1, Slc45a3, Slc5a5, Slc68a2, Smad7, Smarca1, Smarcc1, Smarcd2, Smcr8, Smg7, Smg8, Smim17, Smurf1, Snapc5, Snip1, Snord12,
Snord14a, Snord16a, Snord22, Snord37, Snord38a, Snord49a, Snord49b, Snord55, Snord61, Snord65, Snord83b, Snrnp35, Snrpc, Snx30, Sort1, Sox10, Sox2, Sox6, Sox8, Sp4, Spag9, Spc24, Spin1, Spint2, Spire2,
Spmap1, Spmap2l, Spn, Sprtn, Spryd7, Spty2d1, Srpk1, Srsf2, Srsf7, Ssbp2, Ssna1, Sspn, Ssr3, Sstr2, Ssx2ip, St13, St6galnac1, St7l, Stab1, Stil, Stk4, Stmn1, Stx16, Stx18, Sub1,
Suco, Sugct, Sugp2, Sumo1, Supt20, Svbp, Swi5, Syde1, Syt17, Szrd1, Tacc3, Taf6, Taf9, Tagap1, Tap1, Tap2, Tardbp, Tars3, Tasp1, Tbc1d10c, Tbc1d13, Tbc1d24, Tbc1d25, Tbc1d31, Tbc1d4,
Tbl1xr1, Tbp, Tbrg4, Tbxa2r, Tcp1, Tcta, Tcte3, Tedc1, Tekt3, Tent5d, Tespa1, Tex14, Tex30, Tex47, Tgfb1, Tgif1, Tigd3, Timm9, Tmbim7, Tmcc1, Tmed2, Tmed5, Tmed7, Tmem127, Tmem129,
Tmem131, Tmem143, Tmem145, Tmem179b, Tmem200b, Tmem217, Tmem221, Tmem256, Tmem69, Tmem97, Tmt1a, Tmub1, Tmx2, Tnfrsf10b, Tnfrsf19, Tob1, Togaram1, Tom1, Top2a, Top3a, Tor1aip1, Tox2, Tpm3, Traf2, Traf7,
Tram2, Trappc1, Trappc8, Trex2, Trim10, Trim27, Trim28, Trim29, Trim37, Trip4, Trmt10c, Trmt2a, Trp63, Trpc1, Trpv1, Trrap, Tsacc, Tsen15, Tsen54, Tshz1, Tspan17, Tspo2, Ttll10, Ttll11, Tuba1b,
Tug1, Txlng, Txndc17, Tysnd1, Ubald1, Ubap2, Ube2h, Ube2k, Ube2m, Ube2n, Ubfd1, Ubl5b, Ubox5, Uchl1, Ugt1a7c, Ugt1a9, Unc79, Uncx, Unk, Upf1, Upp1, Uqcrq, Urb2, Urm1, Usf2,
Usf3, Usp11, Usp16, Usp32, Usp39, Usp6nl, Utp14b, Utp4, Vamp5, Vars1, Vcf2, Vim, Vma22, Vps37a, Wapl, Wars2, Wasf1, Wdr12, Wdr13, Wdr24, Wdr37, Wdr45b, Wdr48, Wdr6, Wdr76,
Wdr90, Whamm, Whr1, Wnk1, Wnt6, Wtip, Xbp1, Xkr6, Xpo5, Xrcc2, Ydjc, Yif1b, Yipf2, Ypel1, Ywhaz, Zbed4, Zbtb16, Zbtb26, Zbtb39, Zbtb42, Zbtb44, Zbtb46, Zbtb49, Zc3h10, Zdhhc14,
Zeb2os, Zfat, Zfp207, Zfp263, Zfp276, Zfp281, Zfp292, Zfp316, Zfp324, Zfp362, Zfp473, Zfp516, Zfp54, Zfp628, Zfp668, Zfp800, Zfp809, Zfp882, Zfpm2, Zfx, Zfyve1, Znrf1, Znrf2, Zswim3, Zyg11b

Regulator: Myb (Myb proto-oncogene, transcription factor)
